Gene list: regulation of protein localization to cell surface (GO:2000008)
Species: Caenorhabditis elegans
Database: WormEnrichr library GO Biological Process AutoRIF Predicted zscore
Set type: genes predicted for the term from their co-expression with genes already linked to it

Genes (200):
let-418, zag-1, F47G4.4, dys-1, Y64G10A.7, grk-1, cam-1, ncx-3, lgl-1, mig-38, sor-1, gei-4, jmjd-3.1, rig-4, F39C12.1, gck-4, sax-3, rbc-1, dlg-1, fnip-2, Y43F8C.3, lam-1, aat-3, scd-1, magi-1,
chd-7, gex-2, plx-2, myrf-2, mtm-5, K09F5.6, unc-33, snrp-200, unc-73, dpy-28, pop-1, alg-1, ldb-1, sec-16A.2, sma-1, F26F12.3, let-765, let-526, sea-2, lrch-1, miz-1, set-19, jmjd-2, lrp-2, K10C3.4,
sdc-3, pkn-1, bug-1, lin-66, wdfy-3, cbp-1, ceh-44, pac-1, Y50D7A.8, daf-19, pqn-15, nurf-1, rpm-1, pqn-80, gogo-1, din-1, pat-3, F46H5.4, nhl-3, anoh-2, toca-1, W03G11.4, tol-1, mig-15, ddr-2,
arrd-4, mtm-3, zfh-2, daf-1, cdh-1, dpy-21, sma-9, cpt-1, cdh-4, ama-1, C52B9.8, sup-37, R04E5.8, mig-10, nsy-1, rga-9, mbk-2, mep-1, shn-1, F54C8.6, lam-2, cnt-2, fln-2, fmil-1, csk-1,
syd-2, unc-34, unc-84, tam-1, ptp-1, rig-1, let-711, slo-1, vps-50, pqn-65, set-16, R09E10.5, egl-27, spc-1, sam-10, dpy-27, aex-3, unc-70, cfi-1, set-26, lron-11, crb-1, sax-7, C06B8.7, xpo-1,
dep-1, elks-1, cdh-3, afd-1, sur-2, chd-3, lin-17, plx-1, syg-2, lin-59, vab-1, unc-26, spat-3, unc-16, ZK287.1, src-1, nlr-1, pqn-87, sdn-1, ptp-3, ten-1, pqn-41, apa-2, unc-44, hrpr-1,
ajm-1, cls-3, jac-1, dpy-22, coh-1, grdn-1, vab-15, syg-1, ced-11, F52G3.1, ddr-1, dip-2, alg-2, tsct-2, ssl-1, sop-2, daf-3, fmi-1, igcm-3, lrk-1, toe-4, bet-1, max-1, ebax-1, ccr-4,
unc-40, zfp-1, efn-4, ztf-6, pis-1, wnk-1, swsn-1, pbrm-1, tub-2, baz-2, bet-2, kpc-1, gei-8, madd-2, mrck-1, zoo-1, mab-20, dgn-1, sup-26, ncam-1, tln-1, Y39G10AR.11, Y75B8A.6, syd-1, hmr-1
